Organism: Mus musculus
Source: Enrichr library MGI Mammalian Phenotype Level 4 2024
Set type: genes associated with a phenotype
Resource: http://www.informatics.jax.org/

Genes (17):
- Mir142 (microRNA 142)
- Adora3 (adenosine A3 receptor)
- Vamp8 (vesicle-associated membrane protein 8)
- Ndst2 (N-deacetylase/N-sulfotransferase (heparan glucosaminyl) 2)
- Fcgr2b (Fc receptor, IgG, low affinity IIb)
- Milr1 (mast cell immunoglobulin like receptor 1)
- Ptprc (protein tyrosine phosphatase receptor type C)
- Trib3 (tribbles pseudokinase 3)
- Ptgds (prostaglandin D2 synthase (brain))
- Pak1 (p21 (RAC1) activated kinase 1)
- Stim1 (stromal interaction molecule 1)
- Gab2 (growth factor receptor bound protein 2-associated protein 2)
- Pla2g3 (phospholipase A2, group III)
- Rhoh (ras homolog family member H)
- Stxbp2 (syntaxin binding protein 2)
- Ptgdr (prostaglandin D receptor)
- Kit (Kit proto-oncogene receptor tyrosine kinase)

Gene list: Decreased Mast Cell Degranulation MP:0008765
